Organism: Homo sapiens
Source: CellMarker 2.0
Tissue: Corneal epithelium
Condition: normal

Marker genes (2):
- KRT15 (keratin 15): reported as CK15; experiment (PMID 18571161)
- SOD2 (superoxide dismutase 2): experiment (PMID 18571161)

Cell type: Limbal stem cell, Corneal epithelium
Cell Ontology: CL:0000034
Papers: Differences in the protein expression in limbal versus central human corneal epithelium--a search for stem cell markers. Experimental eye research 2008 (PMID 18571161)
